# bed nucleus of the stria terminalis, mediocentral division

Organism: Mus musculus (genes given as human orthologs)
Source: Harmonizome dataset Allen Brain Atlas Adult Mouse Brain Tissue Gene Expression Profiles
Set type: tissue
Association: gene-tissue associations by differential expression of gene across tissues
Measurement: gene expression by in situ hybridization

High expression (345):
APOBEC4, ZNF667, UPK3BL1, IL36R, HNRNPH3, ERGIC2, SYT6, PHKA1, TEX56P, ZC3H12D, MIEF2, GBGT1, SERPINA7, PHETA2, CCNA2, CHLSN, FMO5, SELENBP1, RGS20, SNX31, FRMD8, SNIP1, PTCHD3, PSMB11, RAB31,
ARHGAP23, ATXN1, RGS2, SLC40A1, EBNA1BP2, EXOSC6, RPS6KA2, MYO1A, DOCK2, ITGA5, KCNJ2, CD209, IKZF2, TAC3, IL36A, B9D1, AR, AUNIP, C3orf70, GOLGA7, USF3, PDYN, CIDEC, DZIP1L, LOC101929327,
EZR, PABPC4L, SEMA4D, OPRK1, CFD, MSRB3, ALG10, ECEL1, OSCP1, LHFPL4, SH3GL3, RAD51D, GPX1, SLC16A8, TMEM256, RIC8B, RBM12, ARX, CLIC3, H1-6, CHRNG, FYB2, DOCK10, SRSF7, RBM27,
SPG21, RRM2, OR51A7, SLC44A1, CA13, PHC1, RNASET2, TXNDC2, DLX6, VAMP7, PHF14, PRKAR2B, TCP11X2, TMEM86A, CHD9, MOXD1, ZBTB14, TRIM55, CFAP126, SESN2, GAMT, ANKUB1, FKBP10, SCN5A, ANKRD45,
CPNE5, NPL, POLL, GPR6, FAM151B, PEX7, STK26, BCL11B, TTC21A, CLEC4D, GNAL, STRN, OR6A2, TRIM72, TRIM59, ADCY5, NAA30, SOFU1, DRD1, ZSWIM5, IL17RE, CDC42EP3, TMEFF2, RASD2, POLR3B,
TSPOAP1, LPO, HACL1, TAB3, SYCE1, GPRIN3, DCUN1D3, CEL, WFS1, TIFA, TAF1A, RGS9, HTR1B, TENT2, CACNA2D3, ZSWIM6, GNAI2, SMAD4, SPATA19, MAN1A1, GPR83, SGK1, GNA12, GALNT6, BUB1B,
ADORA2A, SPAG16, SPOCK3, PRLR, SESN3, TOMM70, PPAN, CHMP1B, CATSPERB, RTL1, PGM5, ARHGAP10, CSRP1, ACAA2, ZNF287, DSG2, OLIG1, MED16, TBC1D8, SOX4, TMEM232, LOC101929469, SERPINA9, KDM3A, TMEM215,
HIRIP3, EEIG1, PDE10A, SPTBN1, FPGS, JMY, RBBP9, CRHR2, PTPN5, KCNA4, CA9, PDPK1, TMEM237, METTL4, BRME1, CHRNA10, MYT1L, BMPER, TRPM5, LENG9, PPP1R14A, STEAP1, PPP1R2, GPR17, SEC61A2,
GPR88, TPRG1, RRAS, MB, ERBB4, ESR2, SOX8, GABRG1, CDK19, RNPEP, SH2D5, AP4M1, GGH, BCCIP, CRYBG3, CCNL1, SEC31B, DNAH12, IPPK, GPC3, SYNDIG1L, SLC31A1, DBR1, MSX2, METTL9,
CD9, RNF8, ZNF280C, MGMT, CYP4A11, CNST, RAD9B, DMC1, CENPH, RARRES2, KLHL7, HNRNPH1, COL6A1, ARL13A, CLIC4, FOXM1, CRLS1, SKA1, TXNDC16, KCTD11, PIERCE2, BCR, CRYZL1, CRABP1, SDF2L1,
STXBP3, GALNT5, RALGDS, TIAL1, CDK4, XPA, CCND2, SYTL4, AZI2, RMDN1, PDGFRA, KLHDC7A, PNP, GBP4, CLEC14A, CTNNA1, LCA5L, FZD5, PIAS2, GAD2, MSLN, DRD2, DSG4, CDC27, OTOR,
ARTN, RPS6KA5, GPR15, HDGFL3, ERLIN1, EPO, COP1, TRPC4, THBS3, ACSS1, PROM1, CTSA, RTKN, MS4A2, NT5C1B, INF2, SAXO4, U2SURP, MYRF, CLK1, FREY1, HES5, PDS5B, ZDHHC9, KLHL38,
FAM110A, C19orf18, MEIS2, ZNRF1, WFDC2, NLRP12, WDR86, OTOF, MSX1, TMED5, NID2, SLC30A2, NUP205, RDH5, LPAR1, OIT3, ANTXRL, ITGB2, FGF14, SLCO5A1, LRRC20, FGD4, TCP1, OR52B4, GAD1,
ITGAE, RPL14, TMEM131L, ENKUR, CNGA1, CHUK, THBS1, NIPAL2, LRP2, GPR22, KAZN, CCDC125, SLC32A1, RRS1, RCN1, SH3RF2, SLC30A5, IAH1, MYO1D, GPRASP3

Low expression (402):
LYSET, TMEM9B, EMC9, MATN1, PPP3R2, SLC25A46, ARMCX3, AADAC, LAS1L, EPS8L3, APOA2, UTP3, ACOT9, SLC6A14, WDR25, SPSB2, FGF19, THAP1, SLC17A4, NUP54, DPH6, SZT2, GPATCH2, B3GALNT2, TRMT11,
PRMT7, TOMM40L, HAUS8, COG5, ORAI1, ATG7, C1QTNF3, HEBP2, ZNF420, HSD3B1, DUOXA2, CHST6, MARCHF1, TMEM117, CLN3, DCTD, SLC38A7, USP16, NEUROD1, LEP, INA, ZSWIM3, PIK3AP1, GK5, GFPT2,
TSPEAR, CLOCK, KDM2B, SHQ1, TAT, CDYL2, DNASE1, HACD1, GTF2A2, MRPL18, MRPL32, RNF185, NLRP5, GNPDA1, CNR2, WASHC5, LMO1, PCDHGA2, TAF5L, MEOX1, AARD, GSC2, G6PC1, RTN4IP1, GRM2,
MEPE, HAX1, PLA2G4B, ST8SIA5, C10orf88, SLC38A12, MFSD6, CD34, BCL2A1, CXCR2, C9orf40, RWDD2B, VAV1, RNPS1, RHBG, COX11, WIZ, ASF1A, EIF2B4, ATM, TMEM87A, HSD17B2, RNF19B, PPM1G, ELF2,
NOXRED1, RHOH, SLA, PDSS2, ADAMTS7, GEMIN4, GLS, SMPDL3B, CASP8AP2, TAF1D, CLYBL, PELI3, B3GAT3, NSMCE1, VPS16, ST3GAL3, MED24, P3H1, ARRDC2, PLA2G2C, DNASE1L1, RNF40, POLR3K, RNF222, GSC,
LCTL, EHMT2, IL1R2, HECW1, TANC1, PRMT6, GPR18, NUTF2, ZDHHC16, CSNK2B, DKKL1, SPRR1A, BCL7B, P4HA2, CNGA2, TCEA3, MYADM, RABL3, MEP1A, RXYLT1, NUFIP1, ZG16, CYP27B1, NAA15, GLYCTK,
PRSS12, SLC30A3, IMPA2, NSUN4, IL5, GBA1, REX1BD, ZNF367, AZIN1, OLFM1, CASP9, CACYBP, CPEB1, MYC, SAMD3, PSME3, SPATA2, EMILIN2, FANCG, CEP20, MCC, SLC25A43, TBC1D12, IGSF21, RHEBL1,
UGT2B10, IFNGR2, DENND3, STK4, XKR7, DRAM1, PCDHA12, SCN9A, PLA2G10, UCHL5, DEGS2, GLE1, FOXI1, MRPL47, EFCAB7, SIGLEC9, PEX14, ARHGAP15, GNMT, SLC14A2, ALDH1L2, OVGP1, FHOD3, PRELID3B, RIPOR3,
SRP68, INHBE, CASTOR1, NPNT, RAG2, CAPN1, B4GALT5, ZNF503, FOXK2, TUBGCP4, TMEM128, ATP2C2, DGKE, TMEM150C, SLC5A1, CLINT1, POLH, MRPS2, NRN1, BET1L, ELOC, ZNF697, ACACA, FUNDC1, PDCD1LG2,
RCC1L, SUDS3, STYXL2, AHSG, PAICS, ZBTB24, CCDC127, ARMCX5, BARX2, CRIPTO, GLUD1, ZNF518A, CDK16, ZNF622, CHRD, MCM9, SEC23A, MED8, RTP2, RPS6KB1, NUAK1, IKBKB, TRIM7, USP18, DET1,
SLC20A1, PLA1A, ADCY8, APOC4, MMAA, MRPL11, MTHFD1L, PABPC5, SNX11, ZBTB48, CCS, PLA2G4A, ADGRG6, DNAJA1, SLC27A5, SENP5, TMEM139, LRRN4CL, TRMT6, IDI1, DHRS7C, RAB11FIP5, NR1D1, ALG1, UBXN2A,
DNAH14, FHIT, TESPA1, YTHDF1, ZNF382, AIMP2, ABCA6, USP36, LMOD2, C2orf76, TELO2, KPNA1, NDUFAF1, PSMD2, LYZL4, MAML3, SLC13A3, LHX5, CCDC71L, LMX1A, LRRC57, CRACR2B, TAS1R2, LIAS, NUP42,
PELI2, DEPP1, EFNA3, LMBR1L, CENPQ, RNASEH2B, MOGAT2, CBLN3, MKRN2OS, LYRM1, CYP39A1, PADI1, ITGA7, CDS2, TADA2B, CYP4F8, MSH6, NDUFAF2, ITIH1, SMIM1, YEATS4, RARA, B3GALT4, HDAC10, SUCNR1,
CD40, TRMT9B, EXOSC1, ERGIC1, EPB41L5, B3GNT7, XTBD1, KLK3, TAF13, GSTM4, CIP2A, KCNJ3, SPON2, TXNDC15, APBA1, GCK, SCN1B, MTF1, PPM1L, SLC26A6, LRIT1, SEPTIN3, SH3GL2, GNAT1, RAB43,
CD72, CHRNA5, UNC119, ADM, ATL3, TTLL12, KCNE3, DNAJC6, GAS1, GUCY1A2, BTK, ETV6, MRPL43, ARL5B, KLC2, RIGI, SLC67A1, ARHGEF1, HAPSTR1, USP49, CHCHD6, BRSK2, SYT13, EMG1, SLC4A1,
AKT1S1, KLHL42, LHX4, TRAM2, C11orf86, MMP3, MRPL9, CASP14, JAML, GINS4, GYG1, ANGPT2, RNF144A, GLRX, AOX1, CDKN2D, KBTBD2, LOXL4, EML6, NOP53, ANKRD34A, ARHGAP17, FARSA, DKK4, CLK2,
SH3BGRL2, MAT1A
